Organism: Dictyostelium discoideum
Source: Gene Ontology annotations
Aspect: cellular component
Evidence codes: IBA biological aspect of ancestor; IEA electronic annotation

Genes annotated directly (3):
- DDB_G0275331 (hypothetical protein): is active in, IBA
- DDB_G0293498 (UBX domain-containing protein): located in, IEA
- nsfA (N-ethylmaleimide-sensitive fusion protein): is active in, IBA

Further genes annotated to more specific terms (22):
sarA DDB_G0288371 DDB_G0288009 sarB DDB_G0283831 fut9 fut6 scfd1 fut3 abpD fut7 tmem115 psenen DDB_G0269332 yipf6 fut11 fut2 DDB_G0291141 fut1 fut10 fut5 fut4

GO term: Golgi stack
The set of thin, flattened membrane-bounded compartments, called cisternae, that form the central portion of the Golgi complex. The stack usually comprises cis, medial, and trans cisternae; the cis- and trans-Golgi networks are not considered part of the stack.
Identifier: GO:0005795
Synonyms: Golgi cisternae
Parent terms: is a Golgi apparatus subcompartment
Child terms with annotated genes: Golgi cisterna (22)
